# Bilateral cleft palate

Organism: Homo sapiens
Source: DisGeNET, all sources
Class: Finding

Score 0.1 to 0.3 (11):
BMP4 CDH1 DLG1 DLX4 SLC26A2 IRF6 MSX1 NECTIN1 TP63 ARHGAP29 TMCO1

UMLS: C3553084
